# ion antiporter activity (GO:0099516)

Organism: Danio rerio
Source: FishEnrichr library GO Molecular Function 2018
Set type: genes annotated to a Gene Ontology molecular function

Genes (12):
- slc26a5 (solute carrier family 26 member 5)
- slc4a1b (solute carrier family 4 member 1b (Diego blood group))
- si:ch211-117c9
- slc26a10 (solute carrier family 26 member 10)
- slc26a6.1 (solute carrier family 26 member 6, tandem duplicate 1)
- slc4a2b (solute carrier family 4 member 2b)
- slc4a2a (solute carrier family 4 member 2a)
- slc26a3.1 (solute carrier family 26 member 3)
- slc26a1 (solute carrier family 26 member 1)
- slc26a6l1 (solute carrier family 26 member 6, like 1)
- slc26a4 (solute carrier family 26 member 4)
- slc26a2 (solute carrier family 26 member 2)
